Gene list: Sweet Syndrome
Species: Homo sapiens
Database: Enrichr library DisGeNET
Set type: genes associated with a disease
Resource: https://www.disgenet.org

Genes (38):
- ABL1 (ABL proto-oncogene 1, non-receptor tyrosine kinase)
- ALB (albumin)
- BCL2 (BCL2 apoptosis regulator)
- BIRC2 (baculoviral IAP repeat containing 2)
- BIRC5 (baculoviral IAP repeat containing 5)
- BMP6 (bone morphogenetic protein 6)
- CASP3 (caspase 3)
- CX3CL1 (C-X3-C motif chemokine ligand 1)
- F5 (coagulation factor V)
- FASLG (Fas ligand)
- GDF6 (growth differentiation factor 6)
- HBA1 (hemoglobin subunit alpha 1)
- HBA2 (hemoglobin subunit alpha 2)
- HBB (hemoglobin subunit beta)
- HBFQTL2 (hereditary persistence of fetal hemoglobin, heterocellular)
- HBG1 (hemoglobin subunit gamma 1)
- HPSE (heparanase)
- IDO1 (indoleamine 2,3-dioxygenase 1)
- IL5 (interleukin 5)
- LBR (lamin B receptor)
- MIR10B (microRNA 10b)
- MTHFR (methylenetetrahydrofolate reductase)
- PC (pyruvate carboxylase)
- PLS3 (plastin 3)
- PMCH (pro-melanin concentrating hormone)
- PRH1 (proline rich protein HaeIII subfamily 1)
- PRH2 (proline rich protein HaeIII subfamily 2)
- PTPN6 (protein tyrosine phosphatase non-receptor type 6)
- SLC6A4 (solute carrier family 6 member 4)
- STAT3 (signal transducer and activator of transcription 3)
- TFPI (tissue factor pathway inhibitor)
- TGFBR2 (transforming growth factor beta receptor 2)
- TLR3 (toll like receptor 3)
- TNF (tumor necrosis factor)
- TNFSF13 (TNF superfamily member 13)
- TNFSF13B (TNF superfamily member 13b)
- TP53 (tumor protein p53)
- XIAP (X-linked inhibitor of apoptosis)
